Organism: Homo sapiens
Source: DSigDB
Evidence: approved drug, PubChem bioassay activity

Targets (5):
- AR (androgen receptor): Ratio Potency (uM) 0.000785827 uM; Potency 0.0015 uM; Potency 0.0668 uM
- CFTR (CF transmembrane conductance regulator)
- CHRM4 (cholinergic receptor muscarinic 4)
- NR3C1 (nuclear receptor subfamily 3 group C member 1): Potency 0.0849 uM; Ratio Potency (uM) 0.124545 uM
- TDP1 (tyrosyl-DNA phosphodiesterase 1): Potency 29.0929 uM

Compound: medroxyprogesterone
